Organism: Schizosaccharomyces pombe
Source: Gene Ontology annotations
Aspect: biological process
Evidence codes: EXP inferred from experiment; IBA biological aspect of ancestor; IC inferred by curator; IDA direct assay; IEA electronic annotation; IMP mutant phenotype; NAS non-traceable author statement

Genes annotated directly (15):
- pcf2 (CAF assembly factor complex subunit B Pcf2): involved in, IC PMID:18761674; NAS PMID:25313826; IEA
- sim3 (CENP-A chaperone, NASP family, Sim3): involved in, IBA
- pob3 (histone H2A-H2B chaperone, FACT complex subunit Pob3): involved in, IDA PMID:38479839; NAS PMID:38479839
- pcf3 (CAF assembly factor complex subunit B Pcf3): involved in, IC PMID:18761674; NAS PMID:25313826
- dpb4 (DNA polymerase epsilon subunit Dpb4): involved in, IMP PMID:29109278; IDA PMID:38479839
- hrp1 (CENP-A chaperone, CHD family Hrp1): involved in, IMP PMID:15908586
- asf1 (histone H3-H4 chaperone Asf1): involved in, IBA
- spt16 (histone H2A-H2B chaperone, FACT complex subunit Spt16): involved in, IC; NAS PMID:38479839
- mrc1 (claspin): involved in, EXP PMID:39094570
- mcm2 (MCM DNA helicase complex subunit Mcm2): involved in, IDA PMID:38285941; IDA PMID:38479839
- abo1 (ATPase histone chaperone Abo1): involved in, IDA PMID:31848341
- iec5 (Ino80 complex subunit Iec5): involved in, IMP PMID:33378674
- dpb3 (DNA polymerase epsilon Dpb3): involved in, IMP PMID:29109278
- pcf1 (histone H3-H4 chaperone, CAF assembly factor (CAF-1) complex subunit A Pcf1): involved in, IMP PMID:18761674; NAS PMID:25313826; IMP PMID:31584934; IBA
- mcl1 (DNA polymerase alpha accessory factor Mcl1): involved in, IDA PMID:38285941

Complexes and other annotated entities (2):
- Chromatin assembly factor 1 complex: involved in, NAS PMID:25313826
- FACT complex: involved in, NAS PMID:38479839

GO term: DNA replication-dependent chromatin assembly
The formation of nucleosomes on newly synthesized DNA, coupled to strand elongation.
Identifier: GO:0006335
Parent terms: is a chromatin organization
